increased PP cell number
Mus musculus, Mouse Genome Informatics, Mammalian Phenotype annotations of single-gene genotypes

increased number of the polygonal pancreatic polypeptide producing cells in the islets of Langerhans in the pancreas

Identifier: MP:0009185
Synonyms: increased F cell number; increased pancreatic polypeptide cell number; increased pancreatic polypeptide-secreting cell number
Parent terms: is a abnormal PP cell morphology

Genes whose perturbation gives this phenotype (2):
- Insm1 (insulinoma-associated 1): Insm1<tm1Cbm>/Insm1<tm1Cbm> PMID:16951258
- Pdx1 (pancreatic and duodenal homeobox 1): Pdx1<tm3Cvw>/Pdx1<+> PMID:16418487
